Gene list: Human immunodeficiency virus 2 vif protein
Species: Homo sapiens
Database: Enrichr library Virus-Host PPI P-HIPSTer 2020
Set type: human proteins that interact, or are predicted to interact, with a virus or viral protein
Resource: http://phipster.org/

Genes (15):
- CD8A (CD8 subunit alpha)
- CSNK2A1 (casein kinase 2 alpha 1)
- SRC (SRC proto-oncogene, non-receptor tyrosine kinase)
- EZR (ezrin)
- BAG3 (BAG cochaperone 3)
- STAT1 (signal transducer and activator of transcription 1)
- EP300 (EP300 lysine acetyltransferase)
- STAT3 (signal transducer and activator of transcription 3)
- ARHGEF4 (Rho guanine nucleotide exchange factor 4)
- ZBTB16 (zinc finger and BTB domain containing 16)
- CBFB (core-binding factor subunit beta)
- FN1 (fibronectin 1)
- GRB2 (growth factor receptor bound protein 2)
- CDK2 (cyclin dependent kinase 2)
- BRCA1 (BRCA1 DNA repair associated)
